# heart development

Organism: Homo sapiens
Source: miEAA, miRPathDB GO Biological process mature

microRNAs (88):
- hsa-let-7a-3p
- hsa-let-7b-3p
- hsa-let-7c-3p
- hsa-let-7c-5p
- hsa-let-7f-1-3p
- hsa-let-7f-2-3p
- hsa-miR-1-3p
- hsa-miR-101-3p
- hsa-miR-103a-3p
- hsa-miR-106a-5p
- hsa-miR-1185-1-3p
- hsa-miR-1185-2-3p
- hsa-miR-1207-5p
- hsa-miR-124-3p
- hsa-miR-1255a
- hsa-miR-1255b-5p
- hsa-miR-125a-5p
- hsa-miR-125b-5p
- hsa-miR-126-3p
- hsa-miR-128-3p
- hsa-miR-130a-3p
- hsa-miR-132-3p
- hsa-miR-133a-3p
- hsa-miR-133b
- hsa-miR-138-5p
- hsa-miR-140-5p
- hsa-miR-141-3p
- hsa-miR-144-5p
- hsa-miR-145-5p
- hsa-miR-146a-5p
- hsa-miR-148a-3p
- hsa-miR-152-3p
- hsa-miR-155-5p
- hsa-miR-15a-5p
- hsa-miR-15b-5p
- hsa-miR-181a-5p
- hsa-miR-182-5p
- hsa-miR-18a-5p
- hsa-miR-195-5p
- hsa-miR-199a-3p
- hsa-miR-199a-5p
- hsa-miR-199b-5p
- hsa-miR-19a-3p
- hsa-miR-200a-3p
- hsa-miR-200a-5p
- hsa-miR-200b-3p
- hsa-miR-200c-3p
- hsa-miR-202-3p
- hsa-miR-203a-3p
- hsa-miR-204-5p
- hsa-miR-205-5p
- hsa-miR-206
- hsa-miR-21-5p
- hsa-miR-212-3p
- hsa-miR-214-3p
- hsa-miR-219a-5p
- hsa-miR-22-3p
- hsa-miR-296-5p
- hsa-miR-29a-3p
- hsa-miR-29b-1-5p
- hsa-miR-29b-3p
- hsa-miR-300
- hsa-miR-30b-5p
- hsa-miR-30c-5p
- hsa-miR-342-5p
- hsa-miR-34a-5p
- hsa-miR-34c-5p
- hsa-miR-3618
- hsa-miR-424-5p
- hsa-miR-429
- hsa-miR-451a
- hsa-miR-452-5p
- hsa-miR-4666a-3p
- hsa-miR-4693-5p
- hsa-miR-4763-3p
- hsa-miR-486-3p
- hsa-miR-491-5p
- hsa-miR-494-3p
- hsa-miR-497-5p
- hsa-miR-503-5p
- hsa-miR-518c-3p
- hsa-miR-543
- hsa-miR-574-3p
- hsa-miR-590-5p
- hsa-miR-6740-5p
- hsa-miR-9-3p
- hsa-miR-9-5p
- hsa-miR-98-3p
